# MEL202

Organism: Homo sapiens
Source: Harmonizome dataset DepMap CRISPR Gene Dependency
Set type: cell line
Association: gene-cell line associations by sensitivity of cell line to gene knockdown
Measurement: relative cell proliferation

Uveal Melanoma cell line (Cancer Dependency Map)

Genes (86):
- TBC1D9B (TBC1 domain family member 9B)
- WDR81 (WD repeat domain 81)
- MSANTD1 (Myb/SANT DNA binding domain containing 1)
- INPP5A (inositol polyphosphate-5-phosphatase A)
- GIPC1 (GIPC PDZ domain containing family member 1)
- ERV3-1 (endogenous retrovirus group 3 member 1, envelope)
- PRRX2 (paired related homeobox 2)
- ZNF138 (zinc finger protein 138)
- OR5AS1 (olfactory receptor family 5 subfamily AS member 1)
- DNAJC13 (DnaJ heat shock protein family (Hsp40) member C13)
- RAD52 (RAD52 DNA repair protein)
- PAIP2 (poly(A) binding protein interacting protein 2)
- WDR91 (WD repeat domain 91)
- SDC3 (syndecan 3)
- SPRED3 (sprouty related EVH1 domain containing 3)
- RMND1 (required for meiotic nuclear division 1 homolog)
- KDM4A (lysine demethylase 4A)
- KMT2E (lysine methyltransferase 2E (inactive))
- KXD1 (KxDL motif containing 1)
- PLS1 (plastin 1)
- C7orf25 (chromosome 7 open reading frame 25)
- CCP110 (centriolar coiled-coil protein 110)
- GNAQ (G protein subunit alpha q)
- ASB8 (ankyrin repeat and SOCS box containing 8)
- KIFAP3 (kinesin associated protein 3)
- COQ3 (coenzyme Q3, methyltransferase)
- AP3B1 (adaptor related protein complex 3 subunit beta 1)
- PAQR8 (progestin and adipoQ receptor family member 8)
- DGKZ (diacylglycerol kinase zeta)
- ARHGAP27 (Rho GTPase activating protein 27)
- CTBP2 (C-terminal binding protein 2)
- MAPKAP1 (MAPK associated protein 1)
- TPST1 (tyrosylprotein sulfotransferase 1)
- GABARAP (GABA type A receptor-associated protein)
- VPS26A (VPS26 retromer complex component A)
- GADD45GIP1 (GADD45G interacting protein 1)
- BARHL2 (BarH like homeobox 2)
- UQCC3 (ubiquinol-cytochrome c reductase complex assembly factor 3)
- HSD17B4 (hydroxysteroid 17-beta dehydrogenase 4)
- FBXL8 (F-box and leucine rich repeat protein 8)
- SOX10 (SRY-box transcription factor 10)
- REXO2 (RNA exonuclease 2)
- SAAL1 (serum amyloid A like 1)
- MON2 (MON2 regulator of endosome-to-Golgi trafficking)
- ARL8B (ARF like GTPase 8B)
- OR2T10 (olfactory receptor family 2 subfamily T member 10)
- PLAC9 (placenta associated 9)
- ANKRD27 (ankyrin repeat domain 27)
- ERAP1 (endoplasmic reticulum aminopeptidase 1)
- OBSL1 (obscurin like cytoskeletal adaptor 1)
- ZMPSTE24 (zinc metallopeptidase STE24)
- ASL (argininosuccinate lyase)
- AP3D1 (adaptor related protein complex 3 subunit delta 1)
- PDSS2 (decaprenyl diphosphate synthase subunit 2)
- QTRT1 (queuine tRNA-ribosyltransferase catalytic subunit 1)
- MRPL1 (mitochondrial ribosomal protein L1)
- TMEM276 (transmembrane protein 276)
- GUSB (glucuronidase beta)
- TMEM216 (transmembrane protein 216)
- KCTD7 (potassium channel tetramerization domain containing 7)
- LARP4 (La ribonucleoprotein 4)
- ALG8 (ALG8 alpha-1,3-glucosyltransferase)
- VKORC1L1 (vitamin K epoxide reductase complex subunit 1L1)
- TFB1M (transcription factor B1, mitochondrial)
- B3GNT1
- MRPL11 (mitochondrial ribosomal protein L11)
- GTPBP8 (GTP binding protein 8)
- SPAG9 (sperm associated antigen 9)
- PRKCE (protein kinase C epsilon)
- ACTA1 (actin alpha 1, skeletal muscle)
- PCDHA11 (protocadherin alpha 11)
- FRAT2 (FRAT regulator of Wnt signaling pathway 2)
- DIS3L (DIS3 like exosome 3'-5' exoribonuclease)
- RARA (retinoic acid receptor alpha)
- OGA (O-GlcNAcase)
- SNX1 (sorting nexin 1)
- SLC30A9 (solute carrier family 30 member 9)
- BORCS8 (BLOC-1 related complex subunit 8)
- MPZL1 (myelin protein zero like 1)
- HECTD1 (HECT domain E3 ubiquitin protein ligase 1)
- NUTM2F (NUT family member 2F)
- ACTRT3 (actin related protein T3)
- ANKS1A (ankyrin repeat and sterile alpha motif domain containing 1A)
- KAT7 (lysine acetyltransferase 7)
- THAP7 (THAP domain containing 7)
- MORF4L2 (mortality factor 4 like 2)

Link: https://depmap.org/portal/cell_line/ACH-001554
